Organism: Homo sapiens
Source: Harmonizome dataset PFOCR Pathway Figure Associations 2024
Set type: pathway
Association: protein-pathway associations extracted from figures in published literature
Measurement: association by literature curation

Genes (38):
- ADSS1 (adenylosuccinate synthase 1)
- ASNS (asparagine synthetase (glutamine-hydrolyzing))
- CAD (carbamoyl-phosphate synthetase 2, aspartate transcarbamylase, and dihydroorotase)
- CDK5 (cyclin dependent kinase 5)
- CYP7B1 (cytochrome P450 family 7 subfamily B member 1)
- DDX47 (DEAD-box helicase 47)
- ENG (endoglin)
- FABP7 (fatty acid binding protein 7)
- GBP2 (guanylate binding protein 2)
- GMFB (glia maturation factor beta)
- GPNMB (glycoprotein nmb)
- GTF2B (general transcription factor IIB)
- HAL (histidine ammonia-lyase)
- HGS (hepatocyte growth factor-regulated tyrosine kinase substrate)
- HSD3B2 (hydroxy-delta-5-steroid dehydrogenase, 3 beta- and steroid delta-isomerase 2)
- ITGAM (integrin subunit alpha M)
- MAPK1 (mitogen-activated protein kinase 1)
- MB (myoglobin)
- MOGAT2 (monoacylglycerol O-acyltransferase 2)
- MPG (N-methylpurine DNA glycosylase)
- NECTIN2 (nectin cell adhesion molecule 2)
- NUP58 (nucleoporin 58)
- PAK2 (p21 (RAC1) activated kinase 2)
- PDGFRB (platelet derived growth factor receptor beta)
- ROCK2 (Rho associated coiled-coil containing protein kinase 2)
- RTCA (RNA 3'-terminal phosphate cyclase)
- SAA4 (serum amyloid A4, constitutive)
- SCAI (suppressor of cancer cell invasion)
- SCD (stearoyl-CoA desaturase)
- SDC4 (syndecan 4)
- SNCA (synuclein alpha)
- SRD5A1 (steroid 5 alpha-reductase 1)
- STX2 (syntaxin 2)
- SUMO2 (small ubiquitin like modifier 2)
- TPM2 (tropomyosin 2)
- TXNIP (thioredoxin interacting protein)
- UBE2B (ubiquitin conjugating enzyme E2 B)
- ZBP1 (Z-DNA binding protein 1)

Gene list: PMC10926276__F5
Quantitative proteomics reveals the protective effects of Yinchenzhufu decoction against cholestatic liver fibrosis in mice by inhibiting the PDGFRB/PI3K/AKT pathway (Pathway Figure Optical Character Recognition, )
Study: PMC10926276
Link: https://pfocr.wikipathways.org/figures/PMC10926276__F5.html
